Organism: Drosophila melanogaster
Source: Alliance of Genome Resources disease annotations
Evidence codes: IEA electronic annotation

Associated genes (1):
- Pi3K21B (Pi3K21B): marker via orthology, IEA based on PIK3R1 (Hsa) | implicated via orthology, IEA based on PIK3R1 (Hsa)

Further genes annotated to more specific terms (44):
agt Alk Apc Apc2 arm awd bel Bhmt Caf1-180 Cdk4 CG10621 CG43366 CG7772 Elp1 Fas3 fw gig GstT1 GstT2 GstT3 GstT4 Hasp InR Kdm4A Kdm4B
l(2)gl lin-28 ltk mav Nf1 NKAIN NSD osa p53 PHDP ptc Pvr Rbf2 sima SmE smo Spn85F Su(fu) unc-104

Disease: astroblastoma
A malignant astrocytoma that is characterized by tumor cells with characteristics suggestive of an astrocytic origin (positive for GFAP), arranged perivascularly.
Identifier: DOID:7305
Synonyms: astroblastomas; ependymoastrocytoma; ependymoastrocytomas; neuroepithelial neoplasm; neuroepithelial neoplasms; neuroepithelial tumor
Parent terms: is a neuroectodermal tumor; is a malignant astrocytoma; is a Glandular and Epithelial Neoplasms
Child terms with annotated genes: retinoblastoma (7); Primitive Neuroectodermal Tumors (37)
